Cell type: mature Natural killer, bone marrow
Species: Homo sapiens
Database: Human Reference Atlas ASCT+B tables
Located in: Bone marrow
Organ: bone marrow

Gene markers (10):
ADGRG1, CLIC3, CST7, FCGR3A, GZMA, GZMB, KIR3DL1, KLRB1, PRF1, TRDC

Protein markers (6):
CD3+, CD4+/-, CD25+, CTLA4+, FOXP3+, CD8+/-
